Set: Predicting Complete Remission in Leukemia Patients using Gene Expression
Species: Homo sapiens
Database: Enrichr library Enrichr Users Contributed Lists 2020
Set type: gene lists contributed by users
Resource: https://maayanlab.cloud/Enrichr

Genes (10):
- BTBD8 (BTB domain containing 8)
- CFL2 (cofilin 2)
- CMTM3 (CKLF like MARVEL transmembrane domain containing 3)
- EZH1 (enhancer of zeste 1 polycomb repressive complex 2 subunit)
- MAT2B (methionine adenosyltransferase 2 non-catalytic beta subunit)
- MRPL32 (mitochondrial ribosomal protein L32)
- POLR1C (RNA polymerase I and III subunit C)
- UQCRFS1 (ubiquinol-cytochrome c reductase, Rieske iron-sulfur polypeptide 1)
- UQCRFS1P1 (ubiquinol-cytochrome c reductase, Rieske iron-sulfur polypeptide 1 pseudogene 1)
- WBP2 (WW domain binding protein 2)
